GOBP_REGULATION_OF_NEURONAL_ACTION_POTENTIAL
Homo sapiens, MSigDB 2026.2.Hs, GO biological process

regulation of neuronal action potential

Exact source: GO:0098908

Members (10):
FGF12, FMR1, GBA1, MTNR1B, NALCN, NALF1, NPY2R, TRPA1, UNC79, UNC80
